Organism: Mus musculus
Source: Enrichr library ENCODE Histone Modifications 2015
Set type: genes marked by a histone modification in a cell type, from ChIP-seq
Resource: http://genome.ucsc.edu/ENCODE/downloads.html

Genes (2000):
B3gnt7, Phykpl, Tac4, Lrfn2, 5830418P13Rik, Irf8, Slc66a3, Gm833, Dsc3, Drc4, Gsx1, Crip1, Csgalnact1, Nme2, Espnl, Neil1, Mir1199, AI414108, Trpv4, Syde2, Ccdc3, Zxdc, Cyfip2, Rln1, Mt2,
Msc, Spsb2, Grem2, Polq, Kdm6b, Lpin3, Spata33, Foxa1, Rasgrp4, Lrp5, Drc5, Wnt10b, Rcan2, Gm9920, Rasef, Cd34, Lhx2, Stab2, Ccrl2, Scarb1, Tmod4, Slc6a20a, 2310002D06Rik, Mir688, Dlg1,
Slc45a3, Pigx, Tspyl3, Mafk, AW495222, AV051173, Cav2, Tlr5, Slc25a48, Gm16702, Tuba1c, Cyp27a1, Rasgef1c, Tll2, Tmem144, Nxph2, Il20rb, Cabcoco1, Arsa, Opcml, Itga8, Mir125b-2, Serhl, Snord33, Dlx6,
Gpc3, Plaat1, Npy5r, Celf2, Spaca1, A530013C23Rik, Klf2, Gm9895, Gipc3, Mir128-2, Prkag2, Paox, Gpr35, Ccdc121, Irf7, Klc3, A930018P22Rik, Ice2, Rnasel, Mia2, Cul7, Spata18, Cd300lb, Zfp740, Rfx8,
Tpd52l1, Fras1, Zfp85os, Ddit4l, AI314831, Nfe2, Hspa1l, Usp18, Pdgfc, Zbtb7a, Trim42, Wnt5a, Gpr151, Plbd1, Ly75, Spint1, Htr6, Abcb6, Nudt19, Lrrc3, Calhm6, Spata4, Fastk, Cfap52, Impa2,
Dock10, Pyroxd2, Ryr1, Wfs1, Ly6g6d, Scube2, Rcn3, Vegfb, Dmrt3, Atp6v1c2, Rnf43, Wdr46, Kremen2, Ankrd60, 4930447C04Rik, Ccer2, Prss35, Setd6, Slc35f4, 1810034E14Rik, Mir665, Platr26, Tmem89, Kcne5, Vgll2,
Selenbp1, 5730420D15Rik, Sec31b, Flrt2, Blmh, Rnf227, Robo3, Cd46, E030011O05Rik, Os9, Flvcr2, Zfp652, Chst1, E2f2, Bnc1, Wscd1, Emilin2, Lrrc14b, Arhgap42, Atp12a, Gm20324, Uckl1, Actn3, Cyp2j13, Jak3,
Trnau1ap, Oprm1, Rab3gap1, Aox3, Rsph9, Il18bp, Tst, Rapgef3, Dhx58, Dpys, Notch3, Mrpl12, Neil3, Adss1, Homer3, Far2, Fam163a, A330009N23Rik, Galnt9, Il6ra, Slco5a1, Kalrn, Col4a4, Habp2, Klhdc9,
Ednra, Zswim2, Cxcl5, Spred3, Acy1, Mia, Gstm7, Ovca2, Rab40b, Prdm14, Shkbp1, Nr2e1, Hoxc9, Cnot7, Siah3, Aass, Zc2hc1c, Dlx4, Mettl21e, Kbtbd12, Lgals1, Col11a2, Scn4b, Sox8, Lrrc23,
Dsn1, Ppp1r3d, Shc2, Ptf1a, Gm15997, Fam240b, Slc37a4, Ces2g, Cyp2j12, Sntg1, Alx1, Sec22c, Dhh, Cyth4, Kirrel1, Ankrd26, Aadat, Slc25a1, Aldoc, Nupr1, Bst2, Spdef, Tmem269, 4930563M20Rik, Cartpt,
Nrm, Mrgprh, Alkbh6, Rad9a, Tfr2, Mov10, Hmcn1, Slc35a3, Acyp1, Arsj, Trim2, Csrp2, Pdx1, Eml1, Pm20d1, Ca5b, S100a13, Maff, Macrod1, Mycbpap, C1qtnf2, Fastkd1, Scd4, Dpp3, Pmpca,
Ost4, Gm10432, Ankle1, Itih5, Adcy6, B930025P03Rik, Sod3, Papln, Trpm6, Dnajb3, Nxnl2, Slc30a2, Lsm3, Enpep, Fbxw17, Prkd2, Cavin3, Eml3, Cdcp3, Lpar2, Dmbx1, Ntsr2, Mir152, Tcp11, Adamts16,
Slc12a8, Hspbap1, Rpusd2, Mir1953, Snx33, Dhx35, Spink4, Cars2, Kcnip2, Als2cl, Syce2, Plekha2, Gm5095, Col12a1, Arhgap18, Bpifb5, Ate1, Rhbdl2, Gdf7, Nmu, Lxn, Tcf20, Riiad1, Grin2d, B9d2,
Slc4a11, Tmem196, Arid3b, Pstpip1, 2900052N01Rik, Lncbate3, Cpm, Hoxd1, Sim2, Cmtm1, Gm9961, Npffr1, Pfn3, Ticam2, Sntg2, Rin2, Sumf1, Icam1, Scgn, Cfap65, Edil3, Gabrg1, A630019I02Rik, Itga2, Ncaph2,
Pltp, Tnfrsf18, BC051628, Epha10, Prdm9, Ramp2, Psmc1, Cd9, Cyb5r2, Pop5, Ada, Tspan9, Cnksr1, Sh3pxd2b, Insc, 4732490B19Rik, Hrh1, Npy2r, Tmem176a, Mir96, Dnmt3aos, Anxa4, Fn3krp, Rhbg, Cfap69,
Prkar2b, Cxcl3, A230072C01Rik, Psmb9, Btg3, 4933427E11Rik, Aldh2, Calcrl, Igip, Ifi30, Nek2, Tapbpl, Npr3, Lrrc74a, Kif2c, Wbscr25, Klf11, Pllp, Ttc12, Camk2a, Tirap, Npm3-ps1, Tnfsf15, Mir1967, Grid2ip,
Plin5, Ncam2, Snhg4, AI661453, Crispld1, Nphs2, Gm12522, Plbd2, Cmtm3, Ercc1, Kcnj4, 2210408F21Rik, Shisal1, Lrrc45, Htr1b, Cep19, Cacna1s, Rassf9, Psmb8, Mgll, H2-Q9, Shcbp1l, Plau, Arhgef3, Isoc2a,
Cyp2t4, Pnpla7, Btn1a1, Gsc2, Tex14, Snx19, Kremen1, Tor3a, Dnaaf4, Zfp14, Clrn1, Nod2, 2310030G06Rik, Lmo7, Sack1e, Gdnf, Npw, Kif6, Greb1, Copz2, Tns3, Luzp2, Dbhos, Cyp26a1, Hectd2os,
Mir467f, Dlgap2, Paqr5, Rtn4ip1, Cyp2j9, Piezo2, Arhgap24, Upk3a, Nr1h3, F730035M05Rik, Efcab11, Hpgds, Gata5, Vstm5, Slc10a4-ps, Mir30c-1, Hemk1, Oprl1, Htra3, Sybu, Lig1, Rnls, Gm2762, Spink2, Ccz1,
Zfp704, Plpp2, Rspo4, Kcng4, Hspg2, Sh3tc1, Mir488, Podxl, Vav2, Mapkap1, Uqcc1, Homer2, Itpripl2, Kif16b, Actn2, Tacc2, Megf10, Gfra2, Nlrc3, Flii, Tedc2, Nol3, Gm11346, Ube4a, Accs,
Cpne8, Gm3336, Crybb2, Trim58, Gm20750, Lrrn4cl, Nrg4, Madcam1, Gng5, Sertm1, Ptger3, Lsm2, Pgam2, Slc9b2, C1qtnf1, Cys1, Anxa11, Gm13749, Oprk1, Tcf15, Trp73, Htra1, Dkk1, Trim17, Cryba2,
Mnmip1, Efcab12, Mir127, Cobl, Cfap97d2, Slc44a3, Hfe, Garem2, Ankrd33, Zfp575, Krt80, Ccdc38, Acta1, H1f1, Carns1, Samd8, Foxf2, Qsox1, Steap4, Pfdn5, Lhfpl7, Pla2g7, Slc35d2, Alox12b, Gm10190,
Kcnip4, Uhrf1, Vtn, Marveld1, Tmco4, Pdzrn3, Cdipt, Myadml2, Osbpl7, Arhgap36, 2610307P16Rik, Aqp2, Slc7a11, Irx6, Jcad, C1qtnf3, 4930556N09Rik, Orai2, Gm11992, Smpd4, Tnfrsf1a, Glp1r, Sun3, Adra1b, Fam114a1,
Lmo3, Sstr4, 4930578N18Rik, Trim55, Sack1f, 4931408D14Rik, Mir344c, Ppm1j, Acvrl1, Tmppe, 2210409D07Rik, Serpinb8, 4833428L15Rik, 2700070H01Rik, Fgf2, Zbtb42, Rin1, Dram1, Vwa2, Zfp607a, Sox1ot, Metrn, Surf1, Il6, Rpp25,
Arhgef10l, Phlda2, Gpld1, Glb1, Ssbp4, Pdgfd, Slc47a2, Ushbp1, 1700096J18Rik, Tlr4, Cdk10, Drd2, BC022687, Prune2, Efemp1, Actl10, Snora61, Crlf1, Cerox1, Ltbr, Adgrg1, Cyp24a1, Pank1, Serinc4, Krtcap3,
Rem1, Nav3, 5430421N21RIK, Sparcl1, Lgals12, Prrx2, D16Ertd472e, Grhl2, Ptpn5, Snord7, Rasgrf2, Col18a1, Nrbp2, Dgka, Ctsw, D330023K18Rik, Nfkb2, Sipa1, Axl, Sec24a, Rasgrp2, Mir145a, Egfem1, Tmem171, Tubb6,
Cntn4, Oplah, Csf3, Ecrg4, Cplx3, Smim48, Ramp1, Ppic, Ckmt2, Tmem125, Alox5, Nckap5, Gm10007, Resp18, Smim43, Mir125a, Septin4, Ctsh, Mtfp1, Kcna4, Tlcd5, Hoatz, Slc60a2-ps1, Ttll3, Camk1,
Pvt1, Cpsf4l, Syk, Kcnip1, Deup1, 6430562O15Rik, Mgmt, Gpx8, BC004004, Nkx2-3, Hsd17b11, Cer1, Pdpn, Rfx4, Neto1, Tmem100, Bdkrb2, Col4a1, Gm10787, Alkbh4, Slc17a9, Creg2, Ifi44l, Nudt8, Bik,
Fgr, Trim44, Slc13a5, Etnk2, B4galnt3, Rsph14, Gm973, Tpp1, Upb1, Cd40, Cabp2, Snrnp200, Mir3063, D930007P13Rik, Ace, E430016F16Rik, Epb42, Tnfaip8, Mir3089, Glipr2, Derl3, 4930455H04Rik, Antkmt, Hck, Rarres1,
Syne4, Ifnlr1, Tnfsf13b, Nkx2-2os, Tma7, Cdkn2c, Hs3st3b1, Proc, Zfp605, Ttc39b, Vps35l, Ppp1r16a, Elapor1, Zfp385a, Irx4, F2rl1, Lyzl4, Rab44, Micall2, Lims2, Sft2d3, Cabp1, Serpine2, Epha4, Urod,
Lipg, Ebpl, Shank2, Nes, Slx9, Pmvk, Olfml3, Rbfox1, Gng4, Mir574, Cxcl11, Rsad2, Thbs2, Xrcc1, Msl3l2, Mir344, Zfp930, Tnc, Vgf, Cyp4x1, Mrap2, Tex54, Hscb, Adam33, Chi3l1,
S100a16, Lum, Pik3r5, Il15, Ybx2, Prss40, Zfp52, Ube2t, A730056A06Rik, Tbx20, Mir195a, Zfp28, Tnfsf18, Spag6, Traf5, Kank4, Dpy19l3, Cyp46a1, Glrb, Acot5, Pde1a, Tnnt2, Ldhd, Ankrd55, C230024C17Rik,
Foxn3, Cyp4f13, Tnfaip2, Mpzl2, Lama3, Snord52, Tomm20l, Fcgr2b, Mfsd2b, Sox18, Alkal1, Depdc1b, Slc25a10, Sec14l5, Fam111a, Ucp2, Ethe1, Rwdd2b, Lrrc38, Rab42, Zfp454, Zfp456, Ccl2, Gm5087, Arhgef16,
Lingo2, Rnf157, Thbs3, Dpyd, Tusc2, Cfap74, Ccdc51, Nova2, Aqp11, Or2a52, T2, Ctsc, Ccdc185, 9830166K06Rik, Gpr107, Ldb2, Mtnr1a, Wdr17, Ooep, Mrps21, Plekhn1, Ch25h, Pigh, Dnah10, Scn9a,
Slc27a1, Ppih, Sox2, 2310069G16Rik, Plekhd1os, Ghdc, Cox4i2, Masp1, Echs1, Nsmce4a, Map3k7cl, Foxd2os, Calb1, Spef1, Them7, Glb1l2, Ngb, Sptbn4, Pdzd2, Cep41, Magix, B4galt7, Liph, Nlgn3, Kcnj2,
Snord100, Zc3h12d, Kcnj8, Vwc2, Neurog3, Rftn1, Ufc1, Il17re, Eml4, Tph2, C2cd4c, Scg5, Snrpc, Comp, Crtam, Cfap410, Ca7, Rab27b, Tmtc4, Tbx1, Bbs1, Frmd4a, Gm12359, Rtp1, Elfn2,
Brd9, Dgkh, 4833412C05Rik, D830013O20Rik, Ccdc87, Tent5b, Dbx2, Leng1, Tent5a, Tnfsf13, Htr1f, Slc19a1, Nipal1, Col4a3, Lingo4, Gm11627, Jrk, Ttc39a, Alox15, Olfml2a, Tmem233, Scnn1b, Crb3, Gtf3a, Crocc,
Hapln3, Afap1l1, Tbx18, Cnih3, Dlx1, Tgm5, Crppa, Nup50l, BC030476, Tifa, Cdh11, BC061194, Klhl1, Otos, Dynlt2b, BC016579, C330022C24Rik, Slc6a4, Crispld2, Tnnc1, Klhl12, Slc17a6, Kcnn1, Sox6, Ca12,
Ncmap, Grip2, Pnmt, Dkk2, Snord53, Cd300a, Lrsam1, Slc7a10, Smad6, Piezo1, 1700030A11Rik, Ptgr1, Wnt6, Pcp4l1, Pclaf, Cyp4f17, St6gal1, Frem1, Lhfpl5, Slc16a5, Prrg4, Lrrc73, Bak1, Acan, Pon3,
Itgb7, Degs2, Zfp646, Il11ra1, Rbms3, Adam12, Prrg2, Ccdc186, Smagp, Nxpe4, Ereg, 4833422C13Rik, Pik3ap1, Tert, Wnt2b, 1700125G02Rik, Chrna3, AI854703, Gm5860, Tap2, Plppr1, Tcof1, Adrb1, H2-K1, Mavs,
Anxa2, Coq8b, Tubgcp5, Fgf3, Oasl1, Otoa, Lrrc8e, Lhx3, Sp5, Ppp1r14c, 1700051A21Rik, Stat6, Mir1904, Clic5, Rhoj, Hypk, Adhfe1, Slc66a2, 2200002D01Rik, Gpr37, Dnajc19, Kcnk5, Pth2r, Mir1905, Fezf1,
Syt10, Sqor, Snhg14, Catsperz, Hdc, Dok7, Tektl1, Tuba8, 4930452N14Rik, AI197445, Ppp1r26, Six3, 4930515B02Rik, Utf1, Mrps2, Fgl2, Mal, Epas1, Lrat, Gabrr2, 1700003M07Rik, Slc49a3, Gng8, Slc29a3, Zfp488,
Tmem132cos, Wnt9b, Elovl1, Grhl3, Palm3, Nlrc5, Itga5, Chst13, Parvb, Tmem255b, Rpl35, Nsmce1, Klk8, Adamts18, 5830428M24Rik, Mc4r, Shroom1, Rps6ka4, Adam3, Trip10, Mns1, 1700029H14Rik, Coch, Slc27a2, Mogs,
Gfra3, Sult2b1, Rtl8a, C130074G19Rik, Yipf7, Hdac10, Ky, 4930578M01Rik, Nanos3, 2810032G03Rik, Htr3a, Sstr5, Igdcc3, Fst, Pcdh8, Septin9, H4c9, Myd88, Cfap46, B230214G05Rik, Or51d1, 4632428C04Rik, Crip2, Krt5, E130006D01Rik,
Tdrd5, Churc1, Cyp4f14, Lamc2, Ajuba, Mir1197, Cnot12, Gask1a, Fgfr4, Or1aa2, S100b, Scarna13, Lao1, Stpg1, Abcc4, Galr1, Ankrd34c, Bean1, 1500009L16Rik, Alpl, Ect2l, Cxcr4, Nrgn, Armc3, Pdp2,
Kif17, Cntnap5b, Krt83, Nek7, Lmf2, Adra2b, Exoc3l4, Cr2, Tmem63c, 1700110K17Rik, Ptgfr, Mir343, Tcn2, Tgm2, Adamtsl2, Prrx1, Gper1, Arhgap44, Slc6a3, Kcnk4, Chmp2a, Tlr2, Ttpal, Rab7, Plk5,
Sla, H2ac10, Eln, Cimip6, Snord17, P4ha3, Mir5121, Gm10804, Osgin1, Tcam1, Ccdc68, Surf2, Slc5a7, Micall1, Zfp59, Aqp12, Ap1m2, Ptgs1, Mak, Rassf7, Nox4, Arhgef39, Sgcd, Pak6, 4930550C14Rik,
A930009A15Rik, Pcdhb1, Plppr4, Nrg1, Castor1, Cabp7, Ciao2a, Dnajc7, Mir380, Dgcr6, Ptgis, Tekt2, Scara3, Tmc5, Gm12295, Trim15, Gm20063, 1700023C21Rik, Rufy4, Cad, Srpx, Cpne5, Hus1b, Lrrk1, 1700029J03Rik,
Orm2, Snora44, Eif5a2, Fyco1, Hrc, Snord34, Ralb, Cimap1d, Padi2, Gnl2, Kank1, Nagpa, Tmem253, Wnt7b, Mapda, Mrpl45, Igf2os, Snord96a, Gm2897, Mcub, 9530091C08Rik, Tmprss9, Pkdrej, Dock5, Gm7334,
C1ql2, Slc9a2, Mir149, Cd5, Dipk1c, Pld6, Ier3, Mme, Kis2, Kcnh4, Lrrc43, Kctd19, Zfr2, D030045P18Rik, Selenos, Xpc, Tfcp2l1, Aldh3b3, Slc2a10, Mir670, Dner, Slc15a2, Entpd2, Snord35a, Ccs,
Fkbp7, Herc6, Nr0b2, B3gat2, Moxd1, Pdcl, Gm12530, Spsb4, Speg, Plek2, Atp2a3, Ssh3, Traf4, Amt, Rag2, Gm13031, Slc16a7, Fas, Trpm2, Rprm, Plaat5, Cxcl2, Taar7f, B230312C02Rik, Bbs2,
Gmip, Rdx, Themis2, Evc2, Rps6ka1, Rsph1, Dhrs4, Naprt, Zfp764, Synpr, Myo16, Nwd1, Fgfr3, Plekhg6, Adora2b, Yif1a, Trim16, Stk32b, Nckipsd, Wdr83, Vax2, Myom1, Zfp786, Ccdc13, Ltbp3,
Bmp7, Zfp92, Gldn, Lepr, Otog, Taar7b, Diras1, E130018N17Rik, Osbpl1a, Twist2, Acr, Pthlh, Lctl, D630003M21Rik, Snora52, Asb1, Aldh1b1, Krtap13-22, Mir212, Abcc9, Mlxipl, Smarcd1, Scgb1c1, Mctp2, Plaur,
Cgref1, Ptges3l, Clxn, BC056474, Galnt12, 4930426D05Rik, Cfap90, Prok2, Mxra7, Pla2g4d, Ubxn6, Tc2n, Nkx6-1, Pram1, Ccn5, Uckl1os, Ikzf4, St6gal2, Grm6, Gpx7, Fam20a, Tspo, Ticrr, Cdhr5, Tmem98,
Xab2, 1810024B03Rik, Dmtn, Sgo2b, Acss3, Fam81a, Cmya5, G0s2, Gm10033, Dapl1, Mamstr, Ccno, Il10rb, Ly96, Sh3bp1, Gal, Rbm47, Hopx, Psrc1, Egf, Prelid2, Adamts1, Wasf2, Kdf1, Grb14,
Slc1a7, Pax3, Or1x2, Grm5, Cav3, Ccnd3, Kcnj5, Hacd4, Slc15a1, Slitrk6, Tbx2, Jhy, Hpgd, Efhb, Mertk, Pwp2, BC021891, H2-T13, Dhrs7c, Mafb, Trim56, H2-Q7, Odad4, Ptgs2, Tap1,
Cox7a1, Calca, Tctn2, C2cd4a, Col6a1, Nhsl3, Tsen2, Fam180a, Ccn3, Tmem82, Adgrl4, Nalcn, Ptch2, 2810405F15Rik, Wdr86, Bambi-ps1, Itgb6, Fxyd5, P2rx7, Myh14, Nectin2, 4930544D05Rik, Grhl1, Mmp11, Ptprv,
Tmem218, E130310I04Rik, Serpinf2, Cdkn2a, Gng7, Col4a2, Plekhd1, P2rx6, Iyd, Ly6d, Fgf18, Msx3, Mir100hg, Rgs8, Ccna1, Wars1, Spns3, Arhgef10, 4930524B15Rik, H2-Q1, Rnf146, Slc4a2, Tmem44, Rab29, Rbp7,
Pygl, Polr1e, Zfhx2os, Nodal, Idh2, Egr2, Slc36a2, Dtna, Procr, Mrpl34, AA415398, Fbn2, Nynrin, 1700022H16Rik, Krtap17-1, Myog, Cldn3, Htr2c, Slc1a6, Htr4, Egflam, Gng13, Calml4, Gnb3, Rab11fip1,
Gm13003, Soat1, Fibin, Pou2f3, Enc1, Foxi3, Zkscan16, Ccdc74a, Ctsa, Cops7a, Eps8l1, Gas2, Apobec3, Mir540, Cdo1, Nudt22, Ffar4, Aifm2, Kyat1, Qrsl1, Kcnj11, Csrnp3, Cftr, Slc41a2, Krt77,
Nat3, Ptpn7, Rin3, Pold3, Lhx5, Gm6936, Cfap161, Nicol1, Mir7b, Zfyve27, Serpinb6b, Fgf17, Pomk, Necab1, Sox14, Tfap2a, Fhad1os1, Ell3, 5430440P10Rik, Ccdc201, S100a6, Ca15, H2-Q2, 6820408C15Rik, Cyyr1,
Dll3, Slc6a19, 4930524O08Rik, Cfap44, Wwp2, Fam149a, Scaper, Tmem200c, Tmem74b, Pla2g3, Nudt16, Rad51ap1, Il20ra, Susd1, Nkain3, Sh2d4a, Vangl1, Ccdc61, Gsx2, Ccdc158, Myzap, Adcy7, Rps4l, Gm16701, Ano2,
Clec1a, Papss2, Zfp819, Cfap206, Hoxa1, Ajm1, Upp1, Nbeal2, Rigi, Slc37a2, 2610318N02Rik, Prkg2, Gm15179, 2900005J15Rik, Gata3, Tmem35b, Mir344-2, Ano1, Fhl2, Chmp1a, Hydin, Ntrk1, Saysd1, Orai3, Drgx,
Zfp511, Fadd, 4921536K21Rik, Abca9, Dpy19l2, Prkag3, Apc2, Tdh, Alox12, Cbs, Eid3, 1110046J04Rik, Syt3, Tcerg1l, E2f8, Six5, Gad1, P2rx2, Yipf1, Nol10, Ptprf, Oxtr, Dusp18, Cd276, Pabpc4l,
Pck2, Igf2bp2, Ribc2, Zfp65, Cda, Gm5086, Adamts15, Gfpt2, Dglucy, Prokr1, Sting1, Or10c1, Pcmtd2, 1700066O22Rik, Tpbg, Casp6, Cfap144, Pld1, Ascl5, Nipsnap1, Adamts14, Zc3h13, F7, Vps50, Shc3,
Efhc2, Tgfa, Cpz, Gpr20, Gng14, Erbb3, AI463170, Grp, Col16a1, 4933411K16Rik, Mrps14, Myh8, Cbr3, Pitx3, Mrgpre, Smoc2, Slc25a26, Sowahd, Mchr1, Prcd, Pitx2, Arfgap1, Pigq, Mir1a-1hg, C8g,
Abca4, BC005764, Tmem9, Fgf21, Cdc20, Slc15a3, Pnma8b, Mylk2, Slc30a3, Pif1, Optn, Pkmyt1, Itgb5, Nkx1-2, Skor2, Elf4, Kctd16, 2900041M22Rik, Angptl4, Qrfpr, Lca5l, Fli1, Jmjd7, Tmem45b, Muc5b,
Emx1, Mlkl, 4933439K11Rik, Wif1, Slc13a2, Nccrp1, Alkbh7, Hlx, B4galt2, Grem1, Nipal4, Aktip, Rusc1, Rhpn1, A130010J15Rik, Bend5, Plcd1, Des, 1600014C10Rik, Urah, Ccdc182, 1700031P21Rik, Gm11240, Nhlrc1, Psmb11,
Grm8, Dnase1l2, Ccbe1, Umodl1, Spaca6, Mocos, Adamtsl3, Fkbp11, Rsph4a, Tacr3, Fads3, Btbd19, 1700029M20Rik, Drd1, Acot12, 1700092C10Rik, Kit, Arl6ip4, Mgarp, Nrtn, Mir101a, Cdk18, Aars2, Krtap16-1, Emid1,
Prr5, Rcbtb2, 4933432I09Rik, Slc30a10, Ephx3, Mir208b, Hapln4, Ankrd33b, Ripk4, Lrrc9, Hic1, Muc15, Fgfbp3, Ciao2b, Ctf1, Ldoc1, Loxl2, Altre, Dock6, Angptl1, Lrrc52, Gata4, Cd55, Acox3, Zfp560,
Mef2b, Epb41l4a, Asap3, Epb41l1, Snord87, Clmn, Dhrs1, Cd1d2, Tmem176b, Col27a1, Gm14137, Tubgcp2, Tubb4a, Dio1, Mir3092, Mir375, Cdhr1, Penk, Ikzf1, Slc39a11, Acss1, Klhl26, Wt1, Rxrg, Stk33,
Stx11, Nek3, Slc46a2, Psmg4, Iah1, Alkal2, Kcnn3, Matn3, Gpr146, Gm13293, 9930012K11Rik, Marchf1, Hoxc13, Gmnc, Apobec1, Crybb3, Hcrtr1, Cxcl12, Vdr, Nadk, Entr1, Il12a, Pdxk-ps, Shroom3, Cilp2,
Tmc3, Zmynd15, Nsd1, Ctxn2, Taf7, Samd5, Tmem221, Gypc, Rhbdd1, Snord2, Coq10a, Srd5a2, Mlph, Gm16551, LOC666331, Ctsz, Fbp1, Gprin3, Ccdc81, Snord73b, Rom1, Lrrc74b, Arnt2, Ptpn18, AI464131,
Pou2af3, Sytl2, Slco2a1, 4933412E12Rik, Ovol1, Sapcd2, Esrp1, Cldn4, Shisa5, C2cd4b, Pkp1, Troap, Tnfrsf11b, Bdnf, Tacr1, Pdf, Lrrc61, Adap2, Atp23, A930011G23Rik, Srpk3, Cd300c, Pam16, Ehhadh, Osmr,
D630041G03Rik, 4930568G15Rik, Cckbr, Trem2, Lrrc36, Trmt61a, Gpc2, Zscan25, Shisa9, C030007H22Rik, Stk32a, Pla2g4f, Lmcd1, Sema4g, Pidd1, Il12rb2, Ngf, Pou5f2, Fbxw4, Bcl6b, Vwa3a, Rpl12, A230028O05Rik, Inka2, Ticam1,
Neil2, Il33, Taf10, Plgrkt, Nop9, Hvcn1, Pitx1, Ttc22, Galnt6, Hnf1b, 0610030E20Rik, Slc2a4, Vipr2, Cyb5b, Sorcs3, 1700048O20Rik, P2ry1, Dcdc2b, Sh3kbp1, Cdh1, Tspan11, Trhr, Foxc1, C1qtnf12, Hand2,
Tmem106a, Myo1h, Insl6, Zcchc24, Rreb1, Rarg, Hgf, Met, Atoh1, Asphd2, Gdf11, Ptger4, Bicdl2, Fgf10, Rint1, Il27ra, Stc2, Esx1, Cfap100, Drd5, Pfdn6, Neurog2, Cldn11, Ptpru, Bcas3os1, Cwh43,
Sebox, Hes1, Trappc2l, Tmc6, Ripply3, Smtnl2, Mir132, Ptpn14, Chrdl2, Specc1, Acbd7, Apobec4, Pogk, Glra3, Kif19a, Tafa4, 3100003L05Rik, Cd55b, Myl9, Ccdc192, Akna, A730043L09Rik, Gas5, Clic4, Wdr25,
Sash1, Pigu, Efna4, Cimip2c, Adgb, Robo2, D5Ertd605e, A330023F24Rik, Zfand2b, Ccdc136, Psg16, Flywch2, Trib3, Tacstd2, Entpd3, Lrrc7, Cel, Fsbp, Scn3b, Chat, Cryab, Mir3069, Fxyd7, 9130221H12Rik, Dera,
Sdk2, Peli3, Aqp3, Ar, Stn1, Hrh2, Bhlha15, Oacyl, Iqub, Sardh, Nenf, Gbp7, Cpxm1, Chek2, LOC100503496, Gm16938, Henmt1, Myrip, Tnfaip8l2, Ptgs2os, Galns, Pantr1, Nkx2-6, Shisa3

Set: H3K4me1 cerebellum mm9
